Gene list: phospholipase binding
Species: Homo sapiens
Database: Harmonizome dataset GO Molecular Function Annotations 2025
Description: Interacting selectively and non-covalently with any phospholipase, enzymes that catalyze of the hydrolysis of a glycerophospholipid. (Gene Ontology, GO_0043274)
Link: http://amigo.geneontology.org/amigo/term/GO:0043274
Set type: molecular function
Association: gene-molecular function associations from curated gene annotations
Measurement: association by literature curation

Genes (17):
APOC2 ARHGAP6 BANK1 BLNK BTK CLEC6A DGKQ FYN LCK PAFAH1B1 PDPK1 PLA2R1 PRKN SELE SRC SYK WAS
